proteoglycan catabolic process (GO:0030167)
Mus musculus, miEAA, GO Annotations indirect mature

microRNAs (1):
mmu-miR-511-3p
